Set: regulation of phospholipid metabolic process
Species: Homo sapiens
Database: Harmonizome dataset GO Biological Process Annotations 2023
Description: Any process that modulates the frequency, rate or extent of phospholipid metabolic process. (Gene Ontology, GO_1903725)
Link: http://amigo.geneontology.org/amigo/term/GO_1903725
Set type: biological process
Association: gene-biological process associations from curated gene annotations
Measurement: association by literature curation

Genes (10):
GNB3, ABCA3, MTMR4, MTMR2, MTMR1, MTMR9, DNAJC19, PHB2, MFSD2A, MTMR3
